Organism: Drosophila melanogaster
Source: FlyBase gene groups

Members (6):
CG12531, CG13248, CG5535, CG7255, slif, tadr

Gene group: Cationic amino acid transporters (CAT)
Identifier: FBgg0000684
Parent terms: subgroup of Slc7 family of amino acid transporters (SLC7)
